Organism: Homo sapiens
Source: Harmonizome dataset CCLE Cell Line Gene Expression Profiles
Set type: cell line
Association: gene-cell line associations by differential expression of gene across cell lines
Measurement: gene expression by microarray

High expression (318):
CFAP46, PPP4R1L, DNM1L, PANK2, KIAA0586, DLST, CHRNA2, KNSTRN, YARS2, NEBL, AGXT2, EIF2B2, CFAP45, ABCD4, SIRPD, KRT79, ZFAS1, RASSF8, AURKA, IL1B, CSF3, PRIMPOL, ACO1, LBX1, TOMM34,
TCEA2, DNAJC5, DAZL, PAPPA2, PRAMEF11, GPR4, C3orf36, PAX8, LOC100128993, IFT43, KLHL42, PTPN12, ARFRP1, PROP1, UBE2C, C1QTNF1, LOC574538, NT5C1A, ZNF410, AMPD3, MED21, SPHK1, TEX55, EFCAB5, ACTRT2,
COQ6, LOC151484, IFT52, METTL17, FLJ32790, NTNG1, LOC100130815, IL13RA2, NIPA2, UPP2, KPLCE, DLGAP5, SIRPB1, NR2E3, PCDHGA9, PREX1, PHC2, LOC100506691, IPO8, BHLHE41, FANCD2OS, PPFIBP1, IL33, UEVLD, MPP4,
BBOF1, TTLL5, RS1, PSMD2, DENND5B, BMAL2, CD40, PPP2R3C, SPATA4, SEMG2, CDC42EP2, C15orf62, SWI5, UCKL1, LIN52, ZFYVE19, SMG7-AS1, KCNQ1DN, RFPL1, ETFBKMT, PHKG1, STX1A, ADAMTS6, CDK17, ALKBH1,
LOC284080, SPAG5, HMMR, CGRRF1, DENND2A, WDR97, GPATCH2L, TNIP1, GZMH, SUN5, GUCA2B, ACTR10, PLIN1, TIE1, KCNC4, TPD52L2, LTBP2, CT62, ZNF80, LOC643355, GABBR2, EPB41L4A-AS1, SH2B3, SNAPC2, TWF2,
PTH, CDKL3, OR7A10, CXCL3, GFPT2, CASR, RNF34, INHBA, APOBEC3D, FAM24B, RAI14, GHRHR, OR2S2, PIGT, RETNLB, ERC1, SPSB1, CKAP2L, ERGIC2, ZNF479, ARHGAP22, NMNAT2, LIMS1, SERINC3, SNX24,
CASTOR1, FNDC11, NEK9, HJURP, FRMD3, FPR2, GNAT1, CEACAM3, VWA3B, VEPH1, KCNG1, ZFP64, SMOX, DNTTIP1, MANBAL, ZHX3, RAB22A, BRINP2, LRTM1, DNAJC17, DUSP12, RSRC2, KNL1, PRKG2, DOCK4,
BICD1, MTNR1B, LIF, CACNG1, CATSPERE, CACNA2D4, BMP15, TRAV12-3, MED10, CSE1L, ZCCHC9, GABRG3, FZD8, CLDN14, CSNK1A1, AREL1, TINF2, CEBPB, AKIP1, RTEL1, C20orf144, MYH16, C10orf55, LOC100505609, ZNF319,
GPR31, CDCA3, SLC35H1, ANAPC13, GDNF, TLX3, KRTAP7-1, SYS1, MRPS35, CD40LG, INTS13, CNIH3, SIGLEC11, MLH3, RECQL, SPEM1, MMP1, FSHR, MED24, FEZF2, KRAS, NEURL2, LINC00112, AIPL1, SPATA9,
SUSD6, ASTN1, VIP, STRA6, SYNDIG1L, LOC100506526, CCNB2, CMAS, ZNF438, INGX, KCNMA1, ADGRA1, CRYGC, NUMB, NTSR1, PDILT, AAMP, FUT2BP, LOC400940, LINC02693, IL31RA, EPS15L1, LINC01554, FIGLA, UBQLN3,
LINC00028, CAPRIN2, NUDT5, TP53BP1, SNHG11, ELMO2, PRICKLE2, CXCL1, CCDC91, NDC80, DNER, NAA30, CLEC3A, PTPN1, PAPOLB, P2RY4, KIF20A, SCN1B, MOS, DMBT1, ZC3H12A, ZNF625, AOX1, YWHAH-AS1, LOC100506271,
KCNA4, UTS2R, ANGPT4, TPP1, POC5, CFAP54, AKAIN1, APOB, DRC3, MMP14, ZNF697, FCF1, SSPN, ZNF599, TSPAN9, UBTD1, GRIN1, NUSAP1, TEX44, BNC1, CSF2, SNW1, RSPO4, RNF217-AS1, MTG2,
PDLIM4, ACOT8, IL11, CLDN17, RBM22, MELK, C1QTNF7, POU2F3, SRC, CBLL2, BUB1B, DNAL1, HOMEZ, PRDM5, UROD, MARCHF10, COL6A1, XKRX

Low expression (99):
LRRC41 LOC151121 ZBTB7C INTS7 IFNA10 KRT74 DGCR8 ZNF580 MCAT LOC93622 EPHA6 SUPT5H KRT77 DYNLT2B TMEM176A RTF1 RRP15 PKD2L2 FLVCR1 MRGPRG-AS1 KCNH8 UMODL1 RCOR3 PIWIL2 DFFB
NOD2 LINC00593 LOC1720 PDXDC1 RBM4 SIRAL2 ERVK13-1 ATP5MC2 FGL1 VPS35L COX7B USP2 UNG KRT82 DPM3 PPP1R10 KDM1B ID2 BPIFA4P NPEPPS FAM215A H2AC8 CABIN1 SMIM5 ATP5ME
VPS26B HDAC8 HTR3A OPALIN GPC5 NDUFA1 LOC729164 ENDOG KRT84 NAA50 TAS2R39 GALNT1 SC5D TSPAN16 GCLC XYLB ZC3HAV1 IER3IP1 ERC2-IT1 FAM20B LINC00299 EBP UBE2DNL RSBN1L EXOC8
LOC171391 KRTCAP2 TBX20 ADH1A JTB DHRS11 FAM53B SPAST YWHAG TRMT2A DDC C11orf71 MCRIP2 DCAF12L1 TGM7 SHPRH ANKRD46 TIMM13 ARK2N UBE2N PPP1CB SLC19A2 WNT10B NR4A2

Set: RKN
cell line derived from soft_tissue (Cancer Cell Line Encyclopedia)
